Organism: Xenopus laevis
Source: Gene Ontology annotations
Aspect: biological process
Evidence codes: IEA electronic annotation

Genes annotated directly (2):
- spata2.L (spermatogenesis associated 2 L homeolog): acts upstream of or within, IEA
- spata2.S (spermatogenesis associated 2 S homeolog): acts upstream of or within, IEA

GO term: regulation of necroptotic process
Any process that modulates the rate, frequency or extent of a necroptotic process, a necrotic cell death process that results from the activation of endogenous cellular processes, such as signaling involving death domain receptors or Toll-like receptors.
Identifier: GO:0060544
Parent terms: is a regulation of programmed necrotic cell death
Regulates: regulates necroptotic process
